GO Biological Process Annotations 2025
Organism: Homo sapiens
Source: Harmonizome
curated annotations of genes with biological processes

SLC1A4, SLC38A2, SLC38A5 (serine import across plasma membrane)
ABCA3, HDAC6, ISG15 (positive regulation of protein oligomerization; Any process that activates or increases the frequency, rate or extent of protein oligomerization. (Gene Ontology, GO_0032461))
DNAJC2, HSPA14, TELO2 ('de novo' cotranslational protein folding; The process of assisting in the correct noncovalent assembly of the ribosome-bound nascent chains of a multidomain protein whilst other parts of the protein are still being translated. (Gene Ontology, GO_0051083))
ATP7A, CTSL, HIF1A, MMP12 (elastin metabolic process; The chemical reactions and pathways involving elastin, a glycoprotein which is randomly coiled and crosslinked to form elastic fibers that are found in connective tissue. (Gene Ontology, GO_0051541))
SLC44A4 (acetylcholine secretion; The regulated release of acetylcholine by a cell. (Gene Ontology, GO_0061526))
SYT12 (negative regulation of dopamine secretion; Any process that stops, prevents, or reduces the frequency, rate or extent of the regulated release of dopamine. (Gene Ontology, GO_0033602))
HOPX, ID2, IRX3, NKX2-5, TBX5 (bundle of His development; The process whose specific outcome is the progression of the bundle of His over time, from its formation to the mature structure. The bundle of His is part of the His-Purkinje system that transmits signals from the AV node to the cardiac Purkinje fibers. (Gene Ontology, GO_0003166))
CDH11, RHOA (aortic valve formation)
MEF2C (sinoatrial valve morphogenesis; The process in which the structure of the sinoatrial valve is generated and organized. (Gene Ontology, GO_0003185))
PNKD, PRKN, SLC30A1, SYT12 (negative regulation of neurotransmitter secretion; Any process that stops, prevents, or reduces the frequency, rate or extent of the regulated release of a neurotransmitter. (Gene Ontology, GO_0046929))
IRX3, TBX5 (His-Purkinje system cell differentiation; The process in which a relatively unspecialized cell acquires the specialized structural and/or functional features of a cell of the His-Purkinje system. These cells form the fibers regulate cardiac muscle contraction in the ventricles. (Gene Ontology, GO_0060932))
POU3F4, TBX1 (regulation of mesenchymal cell apoptotic process; Any process that modulates the frequency, rate or extent of mesenchymal cell apoptotic process. (Gene Ontology, GO_2001053))
ACVR1, GATA4, SOX4, TGFB2 (septum primum development; The progression of the septum primum over time, from its formation to the mature structure. (Gene Ontology, GO_0003284))
NANOS3 (negative regulation of muscle adaptation; Any process that stops, prevents, or reduces the frequency, rate, or extent of muscle adaptation. (Gene Ontology, GO_0014745))
CALCRL (cellular response to disaccharide stimulus; Any process that results in a change in state or activity of a cell (in terms of movement, secretion, enzyme production, gene expression, etc.) as a result of a disaccharide stimulus. (Gene Ontology, GO_0071324))
ACOD1, AK9, CMPK1 (pyrimidine ribonucleoside diphosphate biosynthetic process; The chemical reactions and pathways resulting in the formation of pyrimidine ribonucleoside diphosphate, a compound consisting of a pyrimidine base linked to a ribose sugar esterified with diphosphate on the sugar. (Gene Ontology, GO_0009194))
DHFR2, DTYMK, TK1 (thymidine biosynthetic process; The chemical reactions and pathways resulting in the formation of thymidine, deoxyribosylthymine thymine 2-deoxyriboside, a deoxynucleoside very widely distributed but occurring almost entirely as phosphoric esters in deoxynucleotides and deoxyribonucleic acid, DNA. (Gene Ontology, GO_0046105))
GDA (guanine metabolic process; The chemical reactions and pathways involving guanine, 2-amino-6-hydroxypurine, a purine that is one of the five main bases found in nucleic acids and a component of a number of phosphorylated guanosine derivatives whose metabolic or regulatory functions are important. (Gene Ontology, GO_0046098))
FOXC2, HTN1, SMOC2, VEGFB, XBP1 (positive regulation of vascular wound healing; Any process that increases the rate, frequency, or extent of blood vessel formation when new vessels emerge from the proliferation of pre-existing blood vessels and contribute to the series of events that restore integrity to damaged vasculature. (Gene Ontology, GO_0035470))
CFB, CFHR5, CR1, CR2, PIKFYVE (complement activation, alternative pathway; Any process involved in the activation of any of the steps of the alternative pathway of the complement cascade which allows for the direct killing of microbes and the regulation of other immune processes. (Gene Ontology, GO_0006957))
ACTA2, PDGFB (glomerular mesangial cell development; The process whose specific outcome is the progression of a glomerular mesangial cell in the kidney over time, from its formation to the mature structure. (Gene Ontology, GO_0072144))
AMH, HYAL3, ZP3 (regulation of ovarian follicle development; Any process that modulates the frequency, rate or extent of ovarian follicle development. (Gene Ontology, GO_2000354))
DALRD3, METTL8 (tRNA C3-cytosine methylation)
PEX14 (peroxisome transport along microtubule; The directed movement of a peroxisome along a microtubule, mediated by motor proteins. (Gene Ontology, GO_0036250))
ALOX12, ALOX15, ALOX15B (lipoxin A4 biosynthetic process; The chemical reactions and pathways resulting in the formation of lipoxin A4. Lipoxin A4 is a C20 hydroxy fatty acid having (5S)-, (6R)- and (15S)-hydroxy groups as well as (7E)- (9E)-, (11Z)- and (13E)-double bonds. (Gene Ontology, GO_2001303))
SLC30A1, SLC30A2, TMEM163 (zinc export across plasma membrane)
YARS2 (mitochondrial tyrosyl-tRNA aminoacylation; The process of coupling threonine to tyrosyl-tRNA in a mitochondrion, catalyzed by tyrosyl-tRNA synthetase. In tRNA aminoacylation, the amino acid is first activated by linkage to AMP and then transferred to either the 2'- or the 3'-hydroxyl group of the 3'-adenosine residue of the tRNA. (Gene Ontology, GO_0070184))
SOAT1, SOAT2, TGFB1, WNT5A (macrophage derived foam cell differentiation; The process in which a monocyte acquires the specialized features of a foam cell. A foam cell is a type of cell containing lipids in small vacuoles and typically seen in atherosclerotic lesions, as well as other conditions. (Gene Ontology, GO_0010742))
GPM6B, ITGB3, NANOS1, SNCA (regulation of serotonin uptake; Any process that modulates the frequency, rate or extent of the directed movement of the monoamine neurotransmitter serotonin into a cell. (Gene Ontology, GO_0051611))
CTU1, CTU2, MOCS3, TRMU, URM1 (tRNA thio-modification; The addition a sulfur atom to a nucleotide in a tRNA molecule. (Gene Ontology, GO_0034227))
